Transcription factor: ZNF597 (zinc finger protein 597)
Species: Homo sapiens
Database: ChEA3 tissue library, brain
Content: genes co-expressed with the factor in samples of this tissue

Co-expressed genes (300):
DEFB118, OR5P3, RP11-3K24.2, ZNF488, LEAP2, TRIM51HP, STK33, SLC13A2, HMGB1P27, DUX4L32, SVOPL, AGGF1P3, CSAG4, PSAT1P4, HUWE1, CTD-2022H16.1, RP11-114F3.2, TTL, PRDX3P2, UGT1A11P, RP11-397P13.6, RP11-159H10.4, RP3-469D22.1, RPL21P6, USB1,
PLA2G4A, RPL29P22, RP11-188P8.3, GYS2, USP9X, RP11-341D18.5, UTP4, RP11-255H23.5, PIP4K2C, OR1F12P, SAR1B, FAM24B, TMEM190, TMEM181, DUX4L26, AC009477.7, RP11-536C10.9, SIGLEC1, RP11-439L8.2, PPIAL4A, RP11-903H12.5, ETV5, SIGLEC16, SIPA1L1, WSB1,
DNM1P51, RP11-232D9.4, RP11-187E13.3, FBXL22, RP3-388N15.2, FAM156B, GEMIN5, SEPTIN7, ABC13-48559800H2.2, RGPD6, SVIL2P, AC007041.2, ZNF32, GS1-124K5.12, KRT18P47, PTK2, AC064850.4, ZBTB11, FGF5, AC009065.1, TTC39CP1, AL121578.7, GAPDHP39, AP000889.1, RP5-1055C14.6,
RNF212B, RP1-261D10.1, RP13-977J11.5, DNAJC13, RALGAPB, BIRC6, TAF13P2, TAS2R7, AC062016.1, ATP5MFP1, RP1-290I10.2, ACSL3, ZNF202, DENND4A, RP11-454P7.1, GOLGB1, RRM2B, GHDC, FABP5P15, FAT3, MTND5P25, SUMO2P15, VAMP3, ZNF436, PIK3CA,
SNX14, PFKFB2, RP11-231E6.3, CCT7P1, TUSC1, SNRPEP4, SGPL1, MBOAT1, LPIN2, FAM171B, ILF2P1, RP11-433P17.1, ADAM10, RP3-435K13.1, DMXL1, ACTBP7, RP5-1065J22.4, DNAH6, CA3, PDE6G, MTCO1P14, ZNF615, PPIAL4C, SORBS1, PJA2,
SPRY4, ACTL11P, BRCC3P1, OPA1, SMPX, PTPRZ1, CHD9, GPD2, RP11-349G13.1, HIPK3, RP11-646J21.7, ZFR, ADGRB3, SUB1, NRDE2, COL11A1, RPL7L1P3, YRDCP1, GCNT1, GPR180, SLC1A3, UBR3, HNMT, CAND1, STIP1,
NPM1P51, HNRNPCP4, MED12L, PDP1, ATAD1, ARHGAP5, DOCK11, RAB18, MCTP1, FLVCR1, TMEM132B, HSPE1P27, CAPS2, FABP7, ARHGAP18, FAM135A, ACTG1P10, DPY19L2P1, RPL23AP55, SLC15A2, TBC1D8, RP11-1070A24.1, OXR1, SLC35F5, MED13,
CYP4A22, CUZD1, RP3-329A5.1, SHC4, INPP4B, BMPR2, ATP6V0A4, BLTP1, RB1CC1, RAB6A, ZNF780A, RP11-529F4.1, MCFD2, NEK1, APC, MTERF1, DUSP8P1, ATP2B1, EIF4E, CARD10, RP11-146F11.2, C3orf70, MAP2, FAM76A, ZNF624,
YTHDC2, PTN, FARP1, ATRX, SESN3, PRKCH, BNIP3L, ZNF555, PIAS3, TOGARAM1, ABCA11P, GPBP1, CACNB2, SLC26A7, RP11-175P13.3, RPS20P22, DYNC2H1, MCCC2, OR4K3, ANKRD40, TJP1, ZMAT3, KLHL24, TOR1AIP2, ZNF80,
TMC1, HERC1, MAMDC2, R3HDM2P1, TMX3, ZNF638, ERVW-1, MACF1, AKAP11, DST, PTPRT, OR2W3, TRAPPC6B, RASGRP1, EDEM3, EIF4G2, SEC22B, RGS13, SPRED1, PPM1A, VPS13B, P2RY14, RP3-522J7.5, SACS, EIF1AY,
RB1, TMEM87B, TGIF2-RAB5IF, RPE65, UBBP2, ULK4, ABCD2, CH17-140K24.5, FCF1P2, DIO2, IFT38, LRRTM3, DIO1, FAR1, TMEM182, CTC-421K24.1, FEM1B, PPP4R1L, ZNF460, RANBP2, STT3A, VAMP4, OR2G1P, XPNPEP1, AKT3,
PCM1, LSM12, RP11-268I9.1, FUT9, RP1-199J3.5, SSU72L3, NOTCH2P1, ZNF483, RBM17P3, ZNF208, MATR3, ANK2, CENPUP2, ZMYND11, RALGAPA1, RP11-638I2.10, NCKAP1, PMCH, GPM6B, DMXL2, GPATCH2L, DENND4C, SRGAP2C, CLN5, DGKI
